skeletal muscle satellite cell migration
Bos taurus, Gene Ontology annotations

The orderly movement of a skeletal muscle satellite cell from one site to another. Migration of these cells is a key step in the process of growth and repair of skeletal muscle cells.

Identifier: GO:1902766
Parent terms: is a cell migration
Aspect: biological process
Evidence codes: ISS sequence or structural similarity

Genes annotated directly (2):
- RHOA (ras homolog family member A): involved in, ISS
- RHOC (ras homolog family member C): involved in, ISS
